Phenotype: abolished cytoplasmic interphase microtubule nucleation from spindle pole body
Species: Schizosaccharomyces pombe
Database: PomBase single-locus phenotype annotations
Description: A microtubule cytoskeleton organization phenotype observed in the vegetative growth phase of the life cycle in which nucleation of cytoplasmic microtubules from the spindle pole body (SPB) does not occur during interphase of the mitotic cell cycle. Normally, microtubules are nucleated from interphase microtubule organizing centers (iMTOCs) and from the cytoplasmic face of the SPB.
Identifier: FYPO:0005697
Synonyms: abolished cytoplasmic interphase microtubule nucleation from SPB; abolished cytoplasmic interphase microtubule nucleation from spindle pole body during vegetative growth; abolished cytoplasmic microtubule nucleation by spindle pole body; abolished cytoplasmic microtubule nucleation from spindle pole body during interphase of mitotic cell cycle; abolished cytoplasmic microtubule nucleation from spindle pole body during mitotic interphase; abolished interphase microtubule nucleation from spindle pole body
Parent terms: is a abolished cytoplasmic interphase microtubule nucleation

Genes whose perturbation gives this phenotype (1):
- mto1 (gamma tubulin complex linker Mto1): mto1-9A1 (amino_acid_mutation, Not assayed or wild type, microscopy) PMID:19001497; mto1-9A2 (amino_acid_mutation, Not assayed or wild type, microscopy) PMID:19001497; mto1delta (deletion, microscopy) PMID:19001497
